Decreased adenosylcobalamin
Homo sapiens, DisGeNET, all sources

UMLS: C1848556
Class: Finding

Score 0.1 to 0.3 (7):
- PRDX1 (peroxiredoxin 1)
- ABCD4 (ATP binding cassette subfamily D member 4)
- MMACHC (metabolism of cobalamin associated C)
- MMADHC (metabolism of cobalamin associated D)
- LMBRD1 (LMBR1 domain containing 1)
- MMAA (metabolism of cobalamin associated A)
- MMAB (metabolism of cobalamin associated B)
